Organism: Gallus gallus
Source: Gene Ontology annotations
Aspect: biological process
Evidence codes: IBA biological aspect of ancestor; IDA direct assay; IEA electronic annotation; IMP mutant phenotype; ISS sequence or structural similarity

Genes annotated directly (10):
- A0A3Q2TUG5: involved in, IBA
- A0A8V0XN35: involved in, IBA; IEA
- BCL6 (BCL6 transcription repressor): involved in, ISS PMID:9171827
- CD38 (CD38 molecule): involved in, IBA; IEA
- CLCF1 (cardiotrophin-like cytokine factor 1): involved in, IBA; IEA
- MSH6 (mutS homolog 6): involved in, IMP PMID:23314153
- P01875: involved in, IDA PMID:11069715
- PMS2 (PMS1 homolog 2, mismatch repair system component): involved in, IMP PMID:23314153
- SASH3 (SAM and SH3 domain containing 3): involved in, IBA
- TFRC (transferrin receptor): involved in, IEA; ISS

Genes annotated directly: involved in, IEA (10):
- A0A8V0YJ50
- BCL2 (BCL2 apoptosis regulator)
- CD74 (CD74 molecule)
- CD81 (CD81 molecule)
- EPHB2 (EPH receptor B2)
- MIF (macrophage migration inhibitory factor)
- NCKAP1L (NCK associated protein 1 like)
- NFATC2 (nuclear factor of activated T-cells 2)
- PTPRC (protein tyrosine phosphatase, receptor type C)
- VAV3 (vav 3 guanine nucleotide exchange factor)

GO term: positive regulation of B cell proliferation
Any process that activates or increases the rate or extent of B cell proliferation.
Identifier: GO:0030890
Synonyms: positive regulation of B lymphocyte proliferation; positive regulation of B-cell proliferation; positive regulation of B-lymphocyte proliferation; up regulation of B cell proliferation; up-regulation of B cell proliferation; upregulation of B cell proliferation
Parent terms: is a regulation of B cell proliferation; is a positive regulation of lymphocyte proliferation; is a positive regulation of B cell activation
Regulates: positively regulates B cell proliferation
